GO term: coenzyme A metabolic process
Species: Rattus norvegicus
Database: Gene Ontology annotations
Description: The chemical reactions and pathways involving coenzyme A, 3'-phosphoadenosine-(5')diphospho(4')pantatheine, an acyl carrier in many acylation and acyl-transfer reactions in which the intermediate is a thiol ester.
Identifier: GO:0015936
Synonyms: CoA metabolism; coenzyme A metabolism
Parent terms: is a nucleoside phosphate metabolic process; is a sulfur compound metabolic process; is a purine-containing compound metabolic process
Child terms with annotated genes: coenzyme A biosynthetic process (10); coenzyme A catabolic process (4)
Aspect: biological process
Evidence codes: IDA direct assay; IEA electronic annotation; ISO sequence orthology; ISS sequence or structural similarity

Genes annotated directly (5):
- Mccc2 (methylcrotonyl-CoA carboxylase subunit 2): involved in, IDA PMID:3995077
- Crot (carnitine O-octanoyltransferase): involved in, ISS; ISO
- Acly (ATP citrate lyase): involved in, ISO
- Hmgcr (3-hydroxy-3-methylglutaryl-CoA reductase): involved in, IEA
- Acat1 (acetyl-CoA acetyltransferase 1): involved in, IEA; ISO

Further genes annotated to more specific terms (13):
Dcakd, Pank2, Pank3, Vnn1, Ppcdc, Nudt19, Ppcs, Nudt8, Pank1, Pank4, Coasy, Nudt7, Acot7
